TG(22:1(13Z)/22:1(13Z)/18:3(9Z,12Z,15Z))
Homo sapiens, Harmonizome dataset HMDB Metabolites of Enzymes

Link: http://www.hmdb.ca/metabolites/HMDB51639
Set type: metabolite
Association: protein-metabolite associations by manual literature curation
Measurement: association by literature curation

Genes (34):
APOA1, APOA4, APOA5, APOB, APOC3, APOE, CD36, CEL, CES1, CETP, CPT1A, CPT1B, CPT2, DGAT1, DGAT2, LIPA, LIPC, LIPE, LIPF, LIPG, LPL, MGLL, MOGAT1, MOGAT2, MOGAT3,
MTTP, P4HB, PLB1, PNLIP, PNLIPRP1, PNLIPRP2, PNPLA3, PNPLA4, SLC27A1
